Organism: Homo sapiens
Source: miEAA, miRWalk GO mature

microRNAs (10):
hsa-miR-1-3p, hsa-miR-149-5p, hsa-miR-26b-5p, hsa-miR-324-5p, hsa-miR-34a-5p, hsa-miR-375-3p, hsa-miR-628-5p, hsa-miR-877-3p, hsa-miR-877-5p, hsa-miR-98-5p

microRNA set: GO0032021 nelf complex
